# Narrow nose

Organism: Homo sapiens
Source: Enrichr library DisGeNET
Set type: genes associated with a disease
Resource: https://www.disgenet.org

Genes (33):
ACP5 BMPR1B CCNQ EYA1 FBN1 FGFR2 GDF5 GJA1 HERC2 KCNJ6 MAGEL2 MED12 MKRN3 MKRN3-AS1 MMP2 NDN NDP NPAP1 PAX3 PDGFRB PORCN PWAR1 PWRN1 SATB2 SCARF2
SHH SMARCA2 SNHG14 SNORD115-1 SNORD116-1 SNRPN TP63 TWIST1
